# fut2

Organism: Homo sapiens
Source: Harmonizome dataset GeneRIF Biological Term Annotations
Set type: biological term
Association: gene-biological term associations from literature-supported statements describing functions of genes
Measurement: association by literature curation

fucosyltransferase 2 (secretor status included). The protein encoded by this gene is a Golgi stack membrane protein that is involved in the creation of a precursor of the H antigen, which is required for the final step in the soluble A and B antigen synthesis pathway. This gene is one of two encoding the galactoside 2-L-fucosyltransferase enzyme. Two transcript variants encoding the same protein have been found for this gene. [provided by RefSeq, Jul 2008] (NCBI Entrez Gene Database, 2524)

Genes (6):
- FUT1 (fucosyltransferase 1 (H blood group))
- NUCLEOLIN (nucleolin multifunctional protein)
- FUT2BP (fucosyltransferase 2B, pseudogene)
- FUT3 (fucosyltransferase 3 (Lewis blood group))
- FUT2 (fucosyltransferase 2 (H blood group))
- CBLIF (cobalamin binding intrinsic factor)
